GO term: negative regulation of interferon-beta production
Species: Bos taurus
Database: Gene Ontology annotations
Description: Any process that stops, prevents, or reduces the frequency, rate, or extent of interferon-beta production.
Identifier: GO:0032688
Synonyms: down regulation of interferon-beta production; down-regulation of interferon-beta production; downregulation of interferon-beta production; negative regulation of IFN-beta production
Parent terms: is a negative regulation of type I interferon production; is a regulation of interferon-beta production
Regulates: negatively regulates interferon-beta production
Aspect: biological process
Evidence codes: IEA electronic annotation; ISS sequence or structural similarity

Genes annotated directly (1):
- PPM1B (protein phosphatase, Mg2+/Mn2+ dependent 1B): involved in, ISS; IEA

Genes annotated directly: involved in, IEA (6):
REL YY1 F6R8Z4 PTPRS PYCARD CACTIN
